Transcription factor: OTP (orthopedia homeobox)
Species: Homo sapiens
Database: ChEA3, Enrichr query co-occurrence library
Content: the 300 genes that most often appear with the factor in gene lists submitted for enrichment analysis

Co-occurring genes (293):
PITX2, SLC6A2, PAX2, CACNA1A, LHX5, LHX2, LHX1, NR2F2, ONECUT2, EVX1, OSER1, UNCX, GBX2, SHOX2, PAX6, SIM1, POU4F2, DMRTA2, DLX1, TLX3, EBF3, BARHL2, EN1, PAX9, SIX3,
ISL1, ZIC1, SP8, PRDM13, LPAR1, FEZF2, FOXB1, NR2E1, NRN1, POU4F1, SATB2, HOXC4, IRX3, EOMES, GAD1, SIX6, INSM1, NEUROG2, SIM2, EBF2, PTP4A3, GSX1, EBF1, FOXA1, ZIC2,
LHX9, PAX7, IRX4, NEUROD2, TBX15, SOX14, EGR2, NEUROD1, TBR1, ONECUT1, OTX2, LHX4, LMX1B, PAX3, ADCYAP1, MSX2, HOXD8, LHX8, PHOX2B, SLC32A1, LHFPL3, EGR3, LBX1, CDK5R2, SIX2,
LMX1A, MEIS2, CYP26B1, SOX1, SIX1, MSX1, TINAGL1, BARHL1, GATA3, NFIA, SALL1, TFAP2A, SP9, EN2, ZIC4, IRX1, SCRT1, ALX4, FOXD3, HAND1, DLX2, HOXD10, MECOM, PAX5, MNX1,
FEZF1, BCL11A, PLPPR3, FOXA2, PAX1, NXPH1, OLIG3, TBX4, GAD2, WT1, CHD6, PRDM16, TFAP2B, CBLN1, TLX1, MEIS1, TBX2, CELF4, SALL3, NR4A2, HOXB5, NR2F1, TBX3, NHLH2, HOXA5,
OLIG2, CYP26A1, POU4F3, FOXD1, PCDH8, MAFB, VSX2, PITX1, ZIC5, NR5A2, PDGFRA, SKOR1, TCF21, LHX3, IRX5, ZFHX4, NFIX, AURKB, OTX1, TBX1, EVX2, BDNF, VAX1, ZFHX3, DLK1,
HOXC8, BHLHE40, ASCL1, HOXB8, DBX1, ALX1, FOXG1, OSR2, GATA6, GLI2, SP5, POU3F1, ISL2, TWIST1, PTF1A, CADPS2, CASZ1, NPTX2, FOXC1, TFAP2C, SOX11, NEUROG1, GATA4, NR5A1, HOXD11,
ONECUT3, GSC, IRX2, PRPH, BHLHE22, MOCOS, HOXA2, NOG, BCL11B, OLFM1, LHX6, HAND2, ROBO3, FOS, CARTPT, RGMA, ANK1, FOXC2, TBX18, GTPBP4, ATF3, NELL2, GHSR, HOXB13, PCDH17,
LGALSL, HOXD3, HMX3, BARX1, HOXC6, CDKN1A, RUNX1T1, SLIT2, HOXB6, HOXC10, PRDM8, LGALS12, ESRRG, TBX5, FOXF2, HOXC13, PRDM6, NFIB, POU3F2, ATOH1, UNC5A, GDNF, PRMT8, EMX1, IGF2BP1,
SOX17, TAC1, NEFL, EMX2, GFI1, POU3F3, ELAVL2, DLGAP2, NEFH, PRDM12, HHAT, PROX1, COL2A1, IGFBP2, RNF220, GSX2, HOXA3, HOXA4, SLC17A6, ADRA2C, FZD9, HMX2, SOX3, ID4, NFATC1,
HOOK1, RFX4, HIC1, HNF1B, KCNMA1, HOXC9, NPPC, LOXL2, UBA2, NPTX1, FST, TAL1, VGF, DPYSL2, PRDM1, CELSR1, MLF2, NAV2, SOCS3, SLC12A5, SHH, CDX2, HOXB3, HOXB2, HOXD9,
SOX2, FGFR3, ESR1, HOXB9, FOXQ1, TGIF1, NCOA3, HOXD13, CRMP1, WNT7A, ISLR2, NPAS3, NRXN2, ECEL1, SLC18A3, GAP43, GDF15, FLI1
